# protein homodimerization activity

Organism: Pseudomonas aeruginosa PAO1
Source: Gene Ontology annotations
Aspect: molecular function
Evidence codes: IDA direct assay; IEA electronic annotation; ISS sequence or structural similarity

Binding to an identical protein to form a homodimer.

Genes annotated directly (11):
- hpaA (4-hydroxyphenylacetate 3-monooxygenase large subunit): enables, IDA PMID:20000468
- pagL (lipid A 3-O-deacylase): enables, IDA PMID:16632613
- bioD (ATP-dependent dethiobiotin synthetase BioD): enables, IEA
- PA1252 (bifunctional Delta(1)-pyrroline-2-carboxylate/Delta(1)-piperideine-2-carboxylate reductase): enables, IDA PMID:24649405; IEA
- phoU (phosphate uptake regulatory protein PhoU): enables, ISS
- hemF (coproporphyrinogen III oxidase): enables, ISS; IEA
- PA1204 (NAD(P)H-dependent FMN reductase): enables, IDA PMID:16552139
- phzM (phenazine-specific methyltransferase): enables, IDA PMID:16946471; IDA PMID:17253782
- grpE (heat shock protein GrpE): enables, IEA
- PA5184 (chorismate mutase): enables, IDA PMID:11532214
- lysS (lysine--tRNA ligase): enables, IEA

Identifier: GO:0042803
Parent terms: is a identical protein binding; is a protein dimerization activity
